Disease: megacolon
Species: Rattus norvegicus
Database: Rat Genome Database disease ontology annotations
Description: A colonic disease that is characterized by an abnormal dilation of the colon.
Identifier: DOID:11372
Synonyms: dilatation of colon
Parent terms: is a colonic disease
Child terms with annotated genes: Hirschsprung's disease (94)
Evidence codes: IAGP association of genotype and phenotype; ISO sequence orthology

Genes annotated directly (27):
- Zeb2 (zinc finger E-box binding homeobox 2): ISO from ClinVar PMID:25741868
- Cldn18 (claudin 18): ISO from ClinVar PMID:21681106
- Slc6a6 (solute carrier family 6 member 6): ISO from ClinVar PMID:21681106
- Ahnak (AHNAK nucleoprotein): ISO from ClinVar PMID:21681106
- Akt3 (AKT serine/threonine kinase 3): ISO from ClinVar PMID:21681106
- Ednrb (endothelin receptor type B): IAGP PMID:8570650
- Otogl (otogelin-like): ISO from ClinVar PMID:21681106
- Dnah12 (dynein, axonemal, heavy chain 12): ISO from ClinVar PMID:21681106
- Cep83 (centrosomal protein 83): ISO from ClinVar PMID:21681106
- Slc8a1 (solute carrier family 8 member A1): ISO from CTD PMID:15185227; ISO from ClinVar PMID:21681106
- Lingo2 (leucine rich repeat and Ig domain containing 2): ISO from ClinVar PMID:21681106
- Fhit (fragile histidine triad diadenosine triphosphatase): ISO from ClinVar PMID:21681106
- Sdk1 (sidekick cell adhesion molecule 1): ISO from ClinVar PMID:21681106
- Slc25a13 (solute carrier family 25 member 13): ISO from ClinVar PMID:21681106
- Pcnt (pericentrin): ISO from ClinVar PMID:21681106
- Cftr (CF transmembrane conductance regulator): ISO from ClinVar PMID:21681106
- Tmem132c (transmembrane protein 132C): ISO from ClinVar PMID:21681106
- Mtx2 (metaxin 2): ISO from ClinVar PMID:21681106
- Des (desmin): ISO from ClinVar PMID:21681106
- Ret (ret proto-oncogene): ISO from ClinVar PMID:25741868
- Crisp2 (cysteine-rich secretory protein 2): ISO from ClinVar PMID:21681106
- Hic2 (HIC ZBTB transcriptional repressor 2): ISO from ClinVar PMID:21681106
- L3mbtl4 (L3MBTL histone methyl-lysine binding protein 4): ISO from ClinVar PMID:21681106
- Etfdh (electron transfer flavoprotein dehydrogenase): ISO from ClinVar PMID:21681106
- Ctxnd1 (cortexin domain containing 1): ISO from ClinVar PMID:21681106
- Rhd (Rh blood group, D antigen): ISO from ClinVar PMID:21681106
- C2cd4b (C2 calcium-dependent domain containing 4B): ISO from ClinVar PMID:21681106

Further genes annotated to more specific terms (90):
- Abca4 (ATP binding cassette subfamily A member 4)
- Ache (acetylcholinesterase)
- Adnp (activity-dependent neuroprotector homeobox)
- Aebp2 (AE binding protein 2)
- Bmi1 (BMI1 proto-oncogene, polycomb ring finger)
- Cavin2 (caveolae associated protein 2)
- Cd14 (CD14 molecule)
- Chd5 (chromodomain helicase DNA binding protein 5)
- Cluh (CLUH binding protein of NUMT mRNA)
- Cntn5 (contactin 5)
- Crebbp (CREB binding lysine acetyltransferase)
- Csmd3 (CUB and Sushi multiple domains 3)
- Dennd3 (DENN domain containing 3)
- Dppa5 (developmental pluripotency associated 5)
- Dscam (DS cell adhesion molecule)
- Ece1 (endothelin converting enzyme 1)
- Edn3 (endothelin 3)
- Ednrb<sl>
- Ep300 (EP300 lysine acetyltransferase)
- Erbb2 (erb-b2 receptor tyrosine kinase 2)
- F5 (coagulation factor V)
- Fat3 (FAT atypical cadherin 3)
- Fmn2 (formin 2)
- Gdnf (glial cell derived neurotrophic factor)
- Gfra1 (GDNF family receptor alpha 1)
- Gli3 (GLI family zinc finger 3)
- Gstm1 (glutathione S-transferase mu 1)
- Gstt1 (glutathione S-transferase theta 1)
- Hdac8 (histone deacetylase 8)
- Ihh (Indian hedgehog signaling molecule)
- Ikbkb (inhibitor of nuclear factor kappa B kinase subunit beta)
- Itgb1 (integrin subunit beta 1)
- Kif1a (kinesin family member 1A)
- Kifbp (kinesin family binding protein)
- Kit (KIT proto-oncogene receptor tyrosine kinase)
- L1cam (L1 cell adhesion molecule)
- Man2a2 (mannosidase, alpha, class 2A, member 2)
- Med15 (mediator complex subunit 15)
- Mgam2 (maltase-glucoamylase 2)
- Mir128-1 (microRNA 128-1)
- Mir195 (microRNA 195)
- Mir206 (microRNA 206)
- Mpo (myeloperoxidase)
- Mpz (myelin protein zero)
- Mybpc3 (myosin binding protein C3)
- Nav2 (neuron navigator 2)
- Ncln (nicalin)
- Nek9 (NIMA-related kinase 9)
- Ngfr (nerve growth factor receptor)
- Notch4 (notch receptor 4)
- Nrg1 (neuregulin 1)
- Nrg3 (neuregulin 3)
- Nrp2 (neuropilin 2)
- Nrtn (neurturin)
- Ntf3 (neurotrophin 3)
- Ntrk1 (neurotrophic receptor tyrosine kinase 1)
- Nup98 (nucleoporin 98 and 96 precursor)
- Oas3 (2'-5'-oligoadenylate synthetase 3)
- Ocrl (OCRL, inositol polyphosphate-5-phosphatase)
- Ogt (O-linked N-acetylglucosamine (GlcNAc) transferase)
- Pacs1 (phosphofurin acidic cluster sorting protein 1)
- Pgrmc2 (progesterone receptor membrane component 2)
- Phax (phosphorylated adaptor for RNA export)
- Phox2b (paired-like homeobox 2b)
- Phrf1 (PHD and ring finger domains 1)
- Pigo (phosphatidylinositol glycan anchor biosynthesis, class O)
- Por (cytochrome p450 oxidoreductase)
- Prokr1 (prokineticin receptor 1)
- Ptpn4 (protein tyrosine phosphatase, non-receptor type 4)
- Sema3d (semaphorin 3D)
- Serpinf1 (serpin family F member 1)
- Shh (sonic hedgehog signaling molecule)
- Ski (Ski proto-oncogene)
- Slc22a1 (solute carrier family 22 member 1)
- Slc2a1 (solute carrier family 2 member 1)
- Slc6a8 (solute carrier family 6 member 8)
- Smc3 (structural maintenance of chromosomes 3)
- Snf8 (SNF8 subunit of ESCRT-II)
- Sorbs1 (sorbin and SH3 domain containing 1)
- Sox10 (SRY-box transcription factor 10)
- Stx1a (syntaxin 1A)
- Tbata (thymus, brain and testes associated)
- Tgfb2 (transforming growth factor, beta 2)
- Tmem165 (transmembrane protein 165)
- Utp25 (UTP25 small subunit processome component)
- Vdr (vitamin D receptor)
- Wnt8b (Wnt family member 8B)
- Ywhae (tyrosine 3-monooxygenase/tryptophan 5-monooxygenase activation protein, epsilon)
- Zfp592 (zinc finger protein 592)
- Zhx2 (zinc fingers and homeoboxes 2)
